Proteins with Altered Expression in Melanoma
Homo sapiens, Enrichr library Elsevier Pathway Collection

Set type: genes taking part in a curated pathway
Resource: http://www.transgene.ru/disease-pathways/

Genes (46):
CDH5, NOTCH4, CAV1, FGFR1, HGF, POU5F1, PGF, PLAU, FGF1, APAF1, CXCR4, WNT5A, CXCR2, NODAL, MET, IGF1, EPHA2, BCL2L1, BCL2, TRPM1, MAPK3, PTK2, KISS1, MMP2, MMP1,
CXCL8, CDH2, PLAUR, HIF1A, EGFR, MMP9, TGFB1, LAMC2, EPAS1, CD44, VEGFA, CXCL12, MAPK1, EGF, KDR, VIM, BIRC7, MMP14, BIRC5, FLT1, CDH1
